regulation of intracellular protein transport
Bos taurus, Gene Ontology annotations

Any process that modulates the frequency, rate or extent of the directed movement of proteins within cells.

Identifier: GO:0033157
Parent terms: is a regulation of intracellular transport; is a regulation of protein transport
Regulates: regulates intracellular protein transport
Child terms with annotated genes: regulation of protein import into nucleus (30); regulation of protein export from nucleus (16); positive regulation of intracellular protein transport (43); negative regulation of intracellular protein transport (11); regulation of endosome to plasma membrane protein transport (3)
Aspect: biological process
Evidence codes: IEA electronic annotation; ISS sequence or structural similarity

Genes annotated directly (3):
- SEPTIN8 (septin 8): involved in, ISS
- NDEL1 (nudE neurodevelopment protein 1 like 1): involved in, IEA
- PTPN1 (protein tyrosine phosphatase non-receptor type 1): involved in, IEA

Further genes annotated to more specific terms (60):
AKAP5 AKT1 ALDH7A1 APOD ARHGAP44 B3GAT3 BAG3 BARD1 CABP1 CAMK1 CDH1 CEP131 CEP290 CHP1 CHP2 ECT2 EFCAB7 EP300 FAM76B FERMT1 FRAT1 GSK3B HCLS1 HDAC3 ICE1
JUP KIF20B LEP MLLT6 OAZ1 OAZ2 OAZ3 PARK7 PCM1 PCNT PIK3R1 PIK3R2 PRKCD PRKD1 PRR5L PTPN14 PTPN22 RAB23 RBM22 RIPOR1 SFN SIRT6 SIRT7 TARDBP TGFB1
TPR TRIM28 UFM1 UHMK1 XPO4 YWHAB YWHAE ZC3H12A ZFAND1 ZPR1
